microRNA set: ZNF207
Species: Homo sapiens
Database: miEAA, miRTarBase mature

microRNAs (121):
- hsa-let-7b-5p
- hsa-miR-1-3p
- hsa-miR-101-3p
- hsa-miR-1207-3p
- hsa-miR-1224-3p
- hsa-miR-1229-3p
- hsa-miR-1233-5p
- hsa-miR-1260a
- hsa-miR-1260b
- hsa-miR-1304-3p
- hsa-miR-1306-5p
- hsa-miR-1307-3p
- hsa-miR-1343-3p
- hsa-miR-140-3p
- hsa-miR-144-3p
- hsa-miR-150-5p
- hsa-miR-155-5p
- hsa-miR-16-5p
- hsa-miR-186-3p
- hsa-miR-188-3p
- hsa-miR-2053
- hsa-miR-21-5p
- hsa-miR-224-5p
- hsa-miR-26a-5p
- hsa-miR-26b-5p
- hsa-miR-299-3p
- hsa-miR-30e-5p
- hsa-miR-3156-3p
- hsa-miR-323b-3p
- hsa-miR-331-3p
- hsa-miR-335-3p
- hsa-miR-33a-3p
- hsa-miR-34c-3p
- hsa-miR-3606-3p
- hsa-miR-361-5p
- hsa-miR-3664-3p
- hsa-miR-378a-5p
- hsa-miR-3910
- hsa-miR-3929
- hsa-miR-409-3p
- hsa-miR-4284
- hsa-miR-4292
- hsa-miR-4329
- hsa-miR-4433a-3p
- hsa-miR-4478
- hsa-miR-4491
- hsa-miR-4524a-3p
- hsa-miR-4524b-3p
- hsa-miR-4638-5p
- hsa-miR-4648
- hsa-miR-4654
- hsa-miR-4657
- hsa-miR-4677-3p
- hsa-miR-4679
- hsa-miR-4683
- hsa-miR-4747-5p
- hsa-miR-4762-5p
- hsa-miR-4768-3p
- hsa-miR-4768-5p
- hsa-miR-4769-5p
- hsa-miR-4772-3p
- hsa-miR-4774-5p
- hsa-miR-4786-3p
- hsa-miR-5003-3p
- hsa-miR-513a-3p
- hsa-miR-513c-3p
- hsa-miR-5193
- hsa-miR-5196-5p
- hsa-miR-548a-5p
- hsa-miR-548ab
- hsa-miR-548ad-5p
- hsa-miR-548ae-3p
- hsa-miR-548ae-5p
- hsa-miR-548ah-3p
- hsa-miR-548aj-3p
- hsa-miR-548ak
- hsa-miR-548am-3p
- hsa-miR-548am-5p
- hsa-miR-548an
- hsa-miR-548ap-5p
- hsa-miR-548aq-3p
- hsa-miR-548aq-5p
- hsa-miR-548ar-5p
- hsa-miR-548as-5p
- hsa-miR-548au-5p
- hsa-miR-548ay-5p
- hsa-miR-548b-5p
- hsa-miR-548bb-5p
- hsa-miR-548c-5p
- hsa-miR-548d-5p
- hsa-miR-548h-5p
- hsa-miR-548i
- hsa-miR-548j-3p
- hsa-miR-548j-5p
- hsa-miR-548o-5p
- hsa-miR-548w
- hsa-miR-548x-3p
- hsa-miR-548y
- hsa-miR-5582-3p
- hsa-miR-5589-5p
- hsa-miR-559
- hsa-miR-627-3p
- hsa-miR-6507-3p
- hsa-miR-6511a-3p
- hsa-miR-6511b-3p
- hsa-miR-6734-3p
- hsa-miR-6741-3p
- hsa-miR-6746-5p
- hsa-miR-6771-5p
- hsa-miR-6778-5p
- hsa-miR-6783-3p
- hsa-miR-6784-3p
- hsa-miR-6791-5p
- hsa-miR-6809-3p
- hsa-miR-6833-3p
- hsa-miR-6862-3p
- hsa-miR-6873-3p
- hsa-miR-6890-3p
- hsa-miR-7151-3p
- hsa-miR-8068
- hsa-miR-891b
